Organism: Bos taurus
Source: Gene Ontology annotations
Aspect: biological process
Evidence codes: IEA electronic annotation

Genes annotated directly: involved in, IEA (8):
ABCA1 ABCA5 APOA1 APOA2 APOA4 APOE LIPG SCARB1

GO term: reverse cholesterol transport
The directed movement of peripheral cell cholesterol, cholest-5-en-3-beta-ol, towards the liver for catabolism.
Identifier: GO:0043691
Parent terms: is a cholesterol transport
